Organism: Homo sapiens
Source: DISEASES (Jensen lab), knowledge channel; confidence from 1 to 5

Genes annotated directly (1):
- NPPA (natriuretic peptide A): confidence 4, AmyCo; UniProtKB-KW | confidence 5, MedlinePlus

Genes annotated directly: confidence 5, MedlinePlus | confidence 4, UniProtKB-KW (76):
MYL4, ACTN2, TNNI3K, SCN4B, KCNE1, LDB3, CALR3, MYOZ2, CALM1, DSC2, TCAP, LMOD2, DSG2, TTN, BAG5, RPL3L, SCN3B, TPM1, DES, CACNA1C, CSRP3, RYR2, CALM2, TNNT2, KCNE2,
TMEM43, BAG3, SCN5A, TAFAZZIN, KCND3, PRDM16, KCNA5, AKAP9, ABCC9, FLII, PLN, SCN2B, GPD1L, GJA5, CTNNA3, NUP155, KCNJ2, TNNC1, MYBPC3, MYL2, TNNI3, CACNB2, VCL, LMNA, MYH6,
DSP, PKP2, MYH7, NEXN, TGFB3, CALM3, ACTC1, KCNJ5, SNTA1, DMD, RBM20, MYZAP, TBX20, DTNA, MYL3, PRKAG2, CAV3, KCNE3, HCN4, SCN1B, FLNC, JPH2, MIB1, KCNQ1, JUP,
KCNH2

Genes annotated directly: confidence 4, UniProtKB-KW (57):
MTO1, SHMT2, DNAJC19, RRAGD, MYLK2, KRAS, SDHA, SGCD, RAF1, SCO2, CRYAB, GATA4, ANK2, EMD, CAP2, BRAF, GET3, OPA1, FHOD3, MAP2K1, FNIP1, RRAGC, ZFPM2, ZFHX3, TMPO,
GATAD1, RNF220, GTPBP3, SLC6A6, PPCS, VEZF1, CDH2, NDUFB11, GRM7, FKRP, PPP1R13L, SLC25A4, MYPN, TSFM, PSEN2, MYO6, FKTN, MT-CYB, MAP2K2, LAMA4, CORIN, EYA4, ALPK3, AARS2, PSEN1,
MT-ATP6, MT-ATP8, KLHL24, AGK, TBX5, KIF20A, ACADVL

Genes annotated directly: confidence 5, MedlinePlus (13):
- TECRL (trans-2,3-enoyl-CoA reductase like)
- TRPM4 (transient receptor potential cation channel subfamily M member 4)
- RANGRF (RAN guanine nucleotide release factor)
- SLMAP (sarcolemma associated protein)
- NRAP (nebulin related anchoring protein)
- KCNJ8 (potassium inwardly rectifying channel subfamily J member 8)
- PPA2 (inorganic pyrophosphatase 2)
- CACNA2D1 (calcium voltage-gated channel auxiliary subunit alpha2delta 1)
- MYLK3 (myosin light chain kinase 3)
- CASQ2 (calsequestrin 2)
- NKX2-5 (NK2 homeobox 5)
- PLEKHM2 (pleckstrin homology and RUN domain containing M2)
- KCNE5 (potassium voltage-gated channel subfamily E regulatory subunit 5)

Term: ICD10:I4
